GO term: positive regulation of interleukin-23 production
Species: Homo sapiens
Database: Gene Ontology annotations
Description: Any process that activates or increases the frequency, rate, or extent of interleukin-23 production.
Identifier: GO:0032747
Synonyms: positive regulation of IL-23 production; up regulation of interleukin-23 production; up-regulation of interleukin-23 production; upregulation of interleukin-23 production
Parent terms: is a positive regulation of cytokine production; is a regulation of interleukin-23 production
Regulates: positively regulates interleukin-23 production
Aspect: biological process
Evidence codes: IDA direct assay; IEA electronic annotation; ISS sequence or structural similarity

Genes annotated directly (7):
- CLEC7A (C-type lectin domain containing 7A): involved in, ISS (occurs in dendritic cell; part of cell activation; part of response to yeast)
- CSF2 (colony stimulating factor 2): involved in, IDA PMID:20027291
- IFNG (interferon gamma): involved in, IDA PMID:20027291
- IL17A (interleukin 17A): involved in, IDA PMID:21145111
- IL17RA (interleukin 17 receptor A): involved in, IDA PMID:21145111
- MYD88 (MYD88 innate immune signal transduction adaptor): involved in, ISS; IEA
- PLCG2 (phospholipase C gamma 2): involved in, ISS (occurs in dendritic cell; part of cell activation; part of response to lectin); IEA
